GO term: bradykinin receptor binding
Species: Homo sapiens
Database: Gene Ontology annotations
Description: Binding to a bradykinin receptor.
Identifier: GO:0031711
Parent terms: is a G protein-coupled receptor binding
Aspect: molecular function
Evidence codes: IPI physical interaction

Genes annotated directly (2):
- ACE (angiotensin I converting enzyme): enables, IPI with BDKRB2 PMID:17077303
- AGTR1 (angiotensin II receptor type 1): enables, IPI with BDKRB2 PMID:10993080
